CCDC17 (coiled-coil domain containing 17)
Homo sapiens, ChEA3 tissue library, ovary

Content: genes co-expressed with the factor in samples of this tissue

Co-expressed genes (300):
MRPL53P1, RP11-451F14.1, RP11-272L13.4, YME1L1P1, PABPC1P9, RP3-343K2.4, MFAP1P1, OR52U1P, APOOP3, RP11-424E7.6, RP11-136I14.3, RP11-3M1.3, ZSWIM5P3, GS1-531I17.2, SPANXN5, ZFY, RP11-108N13.1, RP11-248J23.5, MTCYBP32, LILRP2, MTCO2P21, ATXN7L2, DUSP21, CTC-303L1.1, HTR2A,
TRBV5-1, DCAF13P1, RP11-188I24.1, MARK3P3, RP13-39P12.2, PPM1J, RP13-383K5.4, CYCSP24, PSMA2P1, TMED10P2, RP11-570P14.1, RP11-453E17.4, AC013268.3, RP11-340M11.1, ST13P5, MSMP, BMPR1AP1, NRDE2, RP11-467L19.11, MTND5P19, RP11-260N14.1, FRG1KP, AP000351.3, RP11-403P17.5, MRPS35P3,
RP11-532L16.1, PRSS42P, PTMAP2, GS1-124K5.10, RAB28P5, CCDC150P1, FTH1P11, RP3-455H14.1, RP4-633I8.3, SEPHS1P7, HOXB4, AC004453.8, RP11-618P13.1, CYP17A1, HEMGN, AC006335.11, CTXND1, RP11-190A12.7, RP11-9J18.1, FAM47DP, AC073150.6, RP11-425L10.1, OR14K1, VDAC1P5, HDX,
MTND3P10, RP11-93M12.1, RPL35P2, AC005682.6, ZIK1P1, SPINK13, RP11-141P6.1, RP11-686D22.10, ARL14EPL, APOBEC3G, AC010900.2, CFAP45, MARK2P8, RPL31P52, RP1-3E10.2, SLC24A3, ZNF547, SUDS3P1, MTND4P35, PIGCP1, RP11-114H7.1, RP11-347C18.1, RP11-308D16.1, HSPA8P3, SALL3,
BTF3P12, INHCAP, LRRC27, RNF32, NFAM1, MIPEPP3, RP3-407E4.3, AC010150.1, UBASH3A, PSMB3P2, RP11-524C21.1, FAM124B, ADIG, DRD2, FP325317.1, CYB561A3, CLEC6A, NUBPL, AQP7P1, MTCO2P27, GGTA1P, RP11-567M21.3, RPS4XP22, SPRED2, EGF,
DDX18P5, AC084219.2, RP13-512J5.1, C9orf153, OR14A16, RAC1P4, ELMO1, GCNT2P1, RP11-77H9.1, TPST2P1, ZNF81, SIGLEC7, WDR7, AC006987.4, KCNJ18, RP11-137N23.1, AL365202.1, ETFBKMT, FDPSP1, LMO2, GOLGA1, CTD-3030D20.1, ZNF233, PRRT1, GOLGA8O,
USP50, RP11-437B10.1, RP11-290L7.5, RP4-740C4.5, RP1-145M24.1, HS6ST2, TMSB4XP4, OTUD6A, RP11-161H23.10, CFAP299, RP11-395C17.1, BNIP3P42, HAUS6P1, AC093162.5, PLAAT5, DDX11L16, C1orf174, REEP2, EIF4E1B, EIF1AY, AP004289.2, RP3-510O8.3, RPS3P6, ESAM, RP11-284B18.3,
ANGPT4, CTD-2140B24.4, TRBV7-2, RPL7P59, RP11-366M4.11, FGF22, CH17-140K24.5, RP11-1016B18.1, RPL21P10, CATSPERG, RAC1P2, SPATA31E3P, EIF4E2, RP4-738P11.4, RP11-448K10.1, RSL24D1P8, TSPYL3, HNRNPA1P46, PCDHGC5, PRH2, SEC14L1P1, RAC1P3, SPAG6, MTRF1, RAET1K,
P3H4, CAPNS2, RP11-697N18.3, GPR85, AC016734.2, AKAP4, TLCD5, LHX4, TSPYL2, SEPTIN7P8, RP11-562A8.1, RERE, DPCD, OTOR, STARD8, CPEB3, BCAP31P1, CADM3, TARM1, RAD9B, HTN3, NEK4, RP11-1094M14.7, RPS3AP4, EIF4A1P1,
RP11-463D19.2, RPL7L1P11, BGN, AKR1B1P1, RNF25, RP4-593M8.1, EVC2, CEBPZOS, SLC22A5, NFYA, AC096664.1, MTND2P29, RAP2C, TIFA, AC003989.4, BAK1P1, CALHM5, KDM4D, EIF2AK3, CTD-2566J3.2, RNF20, RPL23AP7, NCAM1, GNG2, GAPDHP32,
COG7, SEPHS1P6, ZNF320, ADORA2BP1, SLC2A11, CREM, RPL5P6, C10orf90, TESC, RP11-162O14.1, RP11-162O14.2, CCL13, TBXA2R, THAP12P3, GCNT4, RP13-75G22.1, KMT2B, RP11-561C5.4, TFEC, AHCYP4, CLPSL1, PSPC1P1, RCOR3, ATG14, CROCCP3,
DDX50P1, CXCL12, DR1, MT3, P2RY12, RARB, DPY19L2P2, PARVB, MBTPS2, RP11-160C18.2, HEY1, CALHM1, RP11-146E13.5, CTA-246H3.11, FTH1P2, TRIM64, DCANP1, ASIC2, MTHFD1P1, CTD-2006C1.13, RP11-235P11.1, ZNF584, TTLL13, RP11-111M22.2, NME7
